Organism: Homo sapiens
Source: Probes & Drugs

Targets (11):
- HDAC1 (histone deacetylase 1): biochemical pActivity 6.46
- HDAC10 (histone deacetylase 10): cellular pActivity 8.7
- HDAC11 (histone deacetylase 11): cellular pActivity 8.7
- HDAC2 (histone deacetylase 2): biochemical pActivity 6.46
- HDAC3 (histone deacetylase 3): biochemical pActivity 9.27
- HDAC4 (histone deacetylase 4): biochemical pActivity 6.46
- HDAC5 (histone deacetylase 5): biochemical pActivity 6.46
- HDAC6 (histone deacetylase 6): biochemical pActivity 7.47
- HDAC7 (histone deacetylase 7): biochemical pActivity 6.46
- HDAC8 (histone deacetylase 8): cellular pActivity 8.7
- HDAC9 (histone deacetylase 9): cellular pActivity 8.7

Compound: CHAP1
